GO term: acylphosphatase activity
Species: Escherichia coli K-12
Database: Gene Ontology annotations
Description: Catalysis of the reaction: an acyl phosphate + H2O = a carboxylate + phosphate.
Identifier: GO:0003998
Parent terms: is a pyrophosphatase activity
Aspect: molecular function
Evidence codes: IBA biological aspect of ancestor; IDA direct assay; IEA electronic annotation

Genes annotated directly (1):
- yccX (acylphosphatase): enables, IDA PMID:17134700; IEA; IBA
